Transcription factor: PRDM4 (PR/SET domain 4)
Species: Homo sapiens
Database: ChEA3 tissue library, brain
Content: genes co-expressed with the factor in samples of this tissue

Co-expressed genes (300):
SLC44A2, PPP1R15A, NATD1, RP11-702L6.1, RP11-116O11.2, DNAI2, CAND1, RP11-468N14.11, RP13-346H10.2, ANKRD20A10P, C8orf48, RP1-223D17.1, CAVIN4, LPIN2, UBA1, MAGED2, KLRF1, RPL6P5, AK3P4, AC009961.5, KIR2DL4, RANP7, NANOGNBP3, CNR1, RP11-586K12.13,
EIF4G2, KRT18P37, RP11-235G24.2, HSPE1P13, CTNND1, ZNF266, SULF1, MTMR9, EEF1G, BPIFA4P, MAPK15, LTV1P1, ZNF532, TEX28, KLF12, RP1-128O3.5, CTNNB1, MCL1, RP11-434J24.2, CROCC2, FAM106DP, SPAG6, WDR35, FAM106C, CREBZF,
CDC20B, COL2A1, RP11-449I17.9, ANKRD66, RP4-675G8.3, AFF4, S100G, RP4-682C21.2, GAPDHP62, MCIDAS, BTD, FOXJ1, TEKT1, GANAB, ARL5B, ACACA, PTP4A1, DDX17, COL4A5, TFAP2E, RP11-68E19.1, AC063976.7, OGA, GPATCH2L, MAP3K19,
RP11-454P7.3, G3BP2, LDB1, ARHGEF7, ADGRL3, COL4A6, DRC1, GPAM, HSP90AA1, SULF2, CSDE1, KDM3A, ASPG, OR51V1, ANTXR1, CFAP126, ROPN1, CEMIP2, CAPN8, DCAF7, AP2B1, CCNO, AC124312.1, RNF150, PCDHGB4,
ADAMTS15, COPA, RP11-569D9.5, NFE2L1, MEST, CACHD1, NUTM2A, TECTA, RP11-296L22.7, NEO1, WDR6, UBE2H, PRKCSH, SNAP47, AKAP14, POLR2A, ZNF609, ADAMTSL4, GOLGA2P7, NONO, F8, AANAT, GBF1, FREM1, GNS,
RAF1, CACNA1H, RTL6, TBC1D9, NYNRIN, COPG1, NUMA1, USP22, CANX, SCARB2, WDR82, SUCO, KSR1, ARMC3, PRRC2A, GOLGA2P8, PHF12, PARP6, GALNT7, UBC, WLS, HDLBP, WDR26, GNG2, LASP1,
BLTP2, ANKRD46, RP11-345F18.1, STIP1, GTF2IP4, ZNF91, RANBP9, KDM2B, OCRL, VWA3A, DPYSL3, GLG1, RIMKLB, CUL7, CEP170, MATR3, TEKTL1, APLP2, CFAP99, DDX39B, TUSC3, RPL7P14, CUL3, NGFR, IGSF3,
RSPO1, SPATA18, GDF7, RP3-403A15.5, TRPM3, VANGL2, BAG6, PAM, EIF4B, ZNF512, COL18A1, TRIM28, XPO1, TNKS2, RPS3A, ZC3H12C, PTPRS, CES1P1, UBAP2L, GAS2L2, HMGB1P17, SAXO4, JKAMP, CCNT1, RP11-44N12.4,
GSTA3, NFE2L3P1, FSTL1, CTD-2024I7.1, ISY1-RAB43, RPL21P50, ODAD1, PRKAR1A, MAPK8, HSP90B1, XPR1, MEX3C, RBBP8P1, HNRNPA0, FOCAD, UBE2CP1, PXDN, TMED7, CIMAP3, PLEKHA8, GALNT2, HMGCS1, APBB3, SRPRA, FEM1B,
LRRC71, PRR29, ERBB2, LSM6P2, VIM2P, VAT1L, IPO7, ZNF521, CFAP45, FAM8A1, HSPA8, SLC35E2B, MED13L, SETD5, MAP6, IGF2R, CDH24, DPRXP6, CFAP43, PBX2, MIB1, RPL12P24, DCHS1, CFAP70, CTC-435M10.3,
GNB1, RBM27, DLST, RP11-496H1.1, TET2, ULK2, SLC20A1, TUFT1, SALL2, MAGED4B, FAT1, HSDL1, TTC3, GSK3B, RP11-551L14.8, TRIM26BP, EPHA7, AP3M1, MYC, EFNA2, EIF4A2, CTTNBP2NL, LHX8, GFPT1, RSPH1,
EPHA3, PUM1, ZMYND10, GMNC, CCDC177, PIP5K1A, EXOC7, ZMYM2, FBXO38, IGF1R, TM9SF3, TMEM231, PLD3, TRAPPC11, RALGAPB, LRATD2, PTPRJ, IFT140, CMTM6, SCAF8, EEF2, RBPJP6, PDIA3, ACLY, ARFGEF2
